Organism: Danio rerio
Source: FishEnrichr library GO Biological Process 2018
Set type: genes annotated to a Gene Ontology biological process

Genes (20):
- ftsj1 (FtsJ RNA 2'-O-methyltransferase 1)
- gtpbp3 (GTP binding protein 3, mitochondrial)
- mettl1 (methyltransferase 1, tRNA methylguanosine)
- mto1 (mitochondrial tRNA translation optimization 1)
- nsun2 (NOP2/Sun RNA methyltransferase 2)
- si:ch211-225b11
- si:dkey-85a20
- thada (THADA armadillo repeat containing)
- thumpd2 (THUMP domain containing 2)
- thumpd3 (THUMP domain containing 3)
- trmt1 (tRNA methyltransferase 1)
- trmt112 (tRNA methyltransferase activator subunit 11-2)
- trmt13 (tRNA methyltransferase 13)
- trmt1l (tRNA methyltransferase 1-like)
- trmt44 (tRNA methyltransferase 44 homolog)
- trmt5 (tRNA methyltransferase 5)
- trmt61a (tRNA methyltransferase 61A)
- trmt61b (tRNA methyltransferase 61B)
- tyw2 (tRNA wybutosine-synthesizing protein 2)
- tyw3 (tRNA-yW synthesizing protein 3 homolog (S. cerevisiae))

Set: tRNA methylation (GO:0030488)
